# Uterine Prolapse

Organism: Rattus norvegicus
Source: Rat Genome Database disease ontology annotations
Evidence codes: ISO sequence orthology

Downward displacement of the UTERUS. It is classified in various degrees: in the first degree the UTERINE CERVIX is within the vaginal orifice; in the second degree the cervix is outside the orifice; in the third degree the entire uterus is outside the orifice.

Genes annotated directly (2):
- Col1a1 (collagen type I alpha 1 chain): ISO from ClinVar PMID:25741868
- Col1a2 (collagen type I alpha 2 chain): ISO from ClinVar PMID:25741868

Identifier: DOID:9004984
Synonyms: Uterine Prolapses; Vaginal Prolapse; Vaginal Prolapses
Parent terms: is a uterine disease; is a Pelvic Organ Prolapse
